GO term: calcium import into the mitochondrion
Species: Mus musculus
Database: Gene Ontology annotations
Description: A process in which a calcium ion (Ca2+) is transported from the cytosol into the mitochondrial matrix.
Identifier: GO:0036444
Synonyms: calcium ion transmembrane import into mitochondrion; mitochondrial calcium uptake
Parent terms: is a mitochondrial calcium ion transmembrane transport
Aspect: biological process
Evidence codes: IBA biological aspect of ancestor; IDA direct assay; IEA electronic annotation; IMP mutant phenotype; ISO sequence orthology; ISS sequence or structural similarity

Genes annotated directly (16):
- Micu1 (mitochondrial calcium uptake 1): acts upstream of or within, ISO | involved in, IMP PMID:27477272; IDA PMID:27818145; ISS; IBA; 2 more
- Smdt1 (single-pass membrane protein with aspartate rich tail 1): acts upstream of or within, ISO | involved in, IEA; ISS; IBA; ISO
- Hspa9 (heat shock protein family A (Hsp70) member 9): involved in, ISS; ISO; IEA
- Vdac1 (voltage-dependent anion channel 1): involved in, ISS; ISO
- Micu3 (mitochondrial calcium uptake family, member 3): acts upstream of or within, ISO | involved in, IMP PMID:38018177; IBA; ISO; IEA
- Slc25a23 (solute carrier family 25 (mitochondrial carrier; phosphate carrier), member 23): involved in, ISS; IEA; ISO
- Mcur1 (mitochondrial calcium uniporter regulator 1): involved in, ISS; IBA; IEA; ISO
- Afg3l2 (AFG3-like AAA ATPase 2): acts upstream of or within, ISO | involved in, ISS; IEA; ISO
- Akt1 (Akt serine/threonine kinase 1): acts upstream of or within, ISO
- Itpr1 (inositol 1,4,5-trisphosphate receptor 1): involved in, ISS; ISO
- Mcub (mitochondrial calcium uniporter dominant negative beta subunit): acts upstream of or within, ISO | involved in, IBA
- Micu2 (mitochondrial calcium uptake 2): acts upstream of or within, ISO | involved in, ISS; IBA; IEA; ISO
- Mcu (mitochondrial calcium uniporter): involved in, IDA PMID:29907098; ISS; IBA; IEA; 1 more
- Opa1 (OPA1, mitochondrial dynamin like GTPase): involved in, ISO
- Spg7 (SPG7, paraplegin matrix AAA peptidase subunit): acts upstream of or within, ISO
- Maip1 (matrix AAA peptidase interacting protein 1): involved in, ISS; IEA; ISO
